Organism: Homo sapiens
Source: Gene Ontology annotations
Aspect: biological process
Evidence codes: IBA biological aspect of ancestor; IDA direct assay; IEA electronic annotation

Genes annotated directly (2):
- DONSON: involved in, IBA
- ATAD5 (ATPase family AAA domain containing 5): involved in, IEA

Shown not to apply (1):
- RPA4: involved in, IDA PMID:19116208; IDA PMID:19942684

Further genes annotated to more specific terms (20):
BLM BRCA2 CDC45 CDT1 DNA2 FEN1 GINS1 LIG1 MCM2 MCM3 MCM4 MCM6 PCNA POLA1 RAD51 RECQL5 RTEL1 TK1 UPF1 WRN

GO term: nuclear DNA replication
The DNA-dependent DNA replication that occurs in the nucleus of eukaryotic organisms as part of the cell cycle.
Identifier: GO:0033260
Synonyms: DNA replication involved in S phase; DNA replication involved in S-phase; nuclear cell cycle DNA replication
Parent terms: is a cell cycle DNA replication
Child terms with annotated genes: pre-replicative complex assembly involved in nuclear cell cycle DNA replication (1); telomere maintenance via semi-conservative replication (8); DNA replication preinitiation complex assembly (2); nuclear cell cycle DNA replication initiation (5); DNA strand elongation involved in nuclear cell cycle DNA replication (1); mitotic DNA replication (14)
